PPP2R2D
Homo sapiens, miEAA, NPInter precursor

microRNAs (3):
- hsa-mir-107
- hsa-mir-320a
- hsa-mir-6838
